Organism: Homo sapiens
Source: Harmonizome
Gene-disease associations sourced from curated repositories, GWAS catalogues, animal models and the scientific literature

Salivary Gland Infection: CBX2, CX3CR1, TUSC3
Plasminogen Deficiency: ELANE, LPA, PLG, SERPINE1
Mesenteric Cyst: TMEM94
Congenital Myasthenic Syndrome Ib: AGRN, DOK7, GRN
Alpha-B Crystallinopathy: CRYAB
Aortic Tortuosity: SLC2A10
  Abnormal tortuous (i.e., twisted) form of the aorta. (Human Phenotype Ontology, HP_0006687)
Intestinal Neuroendocrine Tumor: AURKB
Fibromatosis Colli: ASPN, BCL2, CHD3, ELN, TGFB1
Bronchospasm, Exercise-Induced: TGFB1
Pancreatic Intraductal Neoplasms: CTNNB1, PTEN, SMAD4, TP53
Abnormal Temporal Bone Morphology: GDF3, GDF6
  any structural anomaly of the large, irregular bone located at the base and side of the skull; consists of three parts at birth: squamous, tympanic, and petrous (Mammalian Phenotype Ontology, MP_0005272)
Xanthogranulomatous Cholecystitis: BCL2, CDO1, CEACAM5, CXCL16, CXCR6, VEGFA
Seromucinous Borderline Tumor: PAX8
Bronchitis In Children: IL10, MAPK8, STAT4, XPC
Nor Polyagglutination Syndrome: A4GALT
Alk Positive Large B-Cell Lymphoma: ALK, IGK, NPM1, SQSTM1, STAT3
Anterior Wedging Of L1: ARSB
  An abnormality of the shape of the lumbar vertebra L1 such that it is wedge-shaped (narrow towards the front). (Human Phenotype Ontology, HP_0008432)
Primary Raynaud Phenomenon: CCL18, EDNRA, F2, F8, VWF
Reoviral Infection: CASP3, XPO5
Severe Asthma With Fungal Sensitisation: CHIT1, IL33
Generalized Tetanus: BTBD8
Intracranial Embolism And Thrombosis: PLAT, PLAU
Multiple Abscesses: CRP
Small Cell Carcinoma Of Ovary: CALCA, SMARCA4
Uncombable Hair Syndrome: PADI3, TCHH, TGM1, TGM3, TGM5
Escherichia Bacteraemia: PER2
Alternating Esotropia: APC, COG8, DPP6
Childhood Supratentorial Neoplasm: RELA
Macular Pseudohole: PLXNA2
Absence Of Tibia With Polydactyly: LMBR1

Collection: DisGeNET Gene-Disease Associations
